microRNA set: Muscular Dystrophy
Species: Homo sapiens
Database: miEAA, HMDD precursor

microRNAs (26):
hsa-let-7e hsa-mir-100 hsa-mir-125a hsa-mir-127 hsa-mir-136 hsa-mir-146a hsa-mir-148a hsa-mir-155 hsa-mir-192 hsa-mir-195 hsa-mir-206 hsa-mir-208b hsa-mir-21 hsa-mir-214 hsa-mir-221 hsa-mir-222 hsa-mir-223 hsa-mir-23a hsa-mir-320a hsa-mir-335 hsa-mir-376c hsa-mir-378a hsa-mir-486-1 hsa-mir-489 hsa-mir-502
hsa-mir-98
